Organism: Macaca mulatta
Source: Gene Ontology annotations
Aspect: molecular function
Evidence codes: IBA biological aspect of ancestor; IEA electronic annotation

Genes annotated directly (1):
- GPR143 (G protein-coupled receptor 143): enables, IEA; IBA

Genes annotated directly: enables, IEA (5):
DRD1, DRD2, DRD4, DRD5, SLC6A3

GO term: dopamine binding
Binding to dopamine, a catecholamine neurotransmitter formed by aromatic-L-amino-acid decarboxylase from 3,4-dihydroxy-L-phenylalanine.
Identifier: GO:0035240
Parent terms: is a cation binding; is a catecholamine binding
